Gene list: Cholic Acid
Species: Homo sapiens
Database: Harmonizome dataset DrugBank Drug Targets
Description: A bile acid that is 5beta-cholan-24-oic acid bearing three alpha-hydroxy substituents at position 3, 7 and 12. (Chemical Entities of Biological Interest Ontology, CHEBI_16359)
Link: http://www.drugbank.ca/drugs/DB02659
Set type: drug
Association: protein-drug associations by manual literature curation
Measurement: association by literature curation

Genes (29):
- FABP1 (fatty acid binding protein 1)
- SLCO1B1 (solute carrier organic anion transporter family member 1B1)
- COX7C (cytochrome c oxidase subunit 7C)
- COX4I1 (cytochrome c oxidase subunit 4I1)
- ABCC1 (ATP binding cassette subfamily C member 1 (ABCC1 blood group))
- COX5B (cytochrome c oxidase subunit 5B)
- ADH1C (alcohol dehydrogenase 1C (class I), gamma polypeptide)
- SLCO1A2 (solute carrier organic anion transporter family member 1A2)
- PLA2G1B (phospholipase A2 group IB)
- ESRRG (estrogen related receptor gamma)
- SLC22A7 (solute carrier family 22 member 7)
- SLC22A8 (solute carrier family 22 member 8)
- COX7B (cytochrome c oxidase subunit 7B)
- SLCO1B3 (solute carrier organic anion transporter family member 1B3)
- SLC10A1 (solute carrier family 10 member 1)
- SLC10A2 (solute carrier family 10 member 2)
- FECH (ferrochelatase)
- COX8A (cytochrome c oxidase subunit 8A)
- COX7A1 (cytochrome c oxidase subunit 7A1)
- COX6A2 (cytochrome c oxidase subunit 6A2)
- FABP6 (fatty acid binding protein 6)
- ABCC3 (ATP binding cassette subfamily C member 3)
- ABCC4 (ATP binding cassette subfamily C member 4 (PEL blood group))
- CES1 (carboxylesterase 1)
- ABCB11 (ATP binding cassette subfamily B member 11)
- COX6C (cytochrome c oxidase subunit 6C)
- COX5A (cytochrome c oxidase subunit 5A)
- COX6B1 (cytochrome c oxidase subunit 6B1)
- ABCC2 (ATP binding cassette subfamily C member 2)
